GO term: p38MAPK cascade
Species: Gallus gallus
Database: Gene Ontology annotations
Description: A MAPK cascade containing at least the p38MAPK (MAPK14) MAP kinase, or Hog1 in yeast. It starts with the activation of a MAP3K, and the consecutive activation of a MPK2K and of p38MAPK. The cascade can also contain an additional tier: the upstream MAP4K. The kinases in each tier phosphorylate and activate the kinases in the downstream tier. The p38MAPK cascade is activated by stress signals, including hyperosmolarity, as well as by G protein-coupled receptors, growth factors, and cytokines, and results in cellular responses such as cell proliferation, cell differentiation, apoptosis and inflammation.
Identifier: GO:0038066
Synonyms: p38 cascade; p38 MAPK cascade
Parent terms: is a MAPK cascade
Aspect: biological process
Evidence codes: IBA biological aspect of ancestor; IEA electronic annotation

Genes annotated directly (1):
- MAP3K5 (mitogen-activated protein kinase kinase kinase 5): involved in, IBA; IEA

Genes annotated directly: involved in, IEA (4):
- ATF2 (activating transcription factor 2)
- MAP3K20 (mitogen-activated protein kinase kinase kinase 20)
- MAPK11 (mitogen-activated protein kinase 11)
- MAPK14 (mitogen-activated protein kinase 14)

Genes annotated directly: involved in, IBA (5):
MAP3K15 MAP3K19 MAP3K2 MAP3K4 MAP3K6
